Organism: Homo sapiens
Source: TFLink, small- and large-scale evidence (part 2 of 2)

Targets, continued:
CACNB4 HSD17B13 RXRG MACIR SAMD4B LIN7B MYCL KIF3B MAU2 SPRY1 ANKRD13C-DT HK1 ADA2 RALGAPA2 PMAIP1 PPP1R37 PTP4A3 MAPK8IP1 ABCB9 PSMD8 NOTUM SLC35F5 PMM1 TBC1D31 WDR74
LOC102723971 TRBV7-1 DCLRE1A PPP5D1P RNF2 CBLC SDF4 BRD7 TMEM229A SAE1 NOTCH2NLA PTPN18 SOAT1 RBSN DRD4 MAPK3 SMYD4 RIMS1 MTG1 SEPTIN3 MYPOP GNAQ ATPAF1 CNST BTBD2
IQGAP2 PDLIM4 TBC1D4 AP1B1 RP9 AGER MEGF11 TMEM150B LRRC8B MORF4L2 CCDC87 C6orf136 CHN2 SFXN5 LRP8 CD40 SOX10 MSL2 WNT7A PIF1 TRIM8 LRATD1 FAM182B SPATA46 FAT1
MEF2C BTBD1 NAP1L5 MAPKAPK5 DCAKD TUBA4A REPS2 MAD1L1 CACHD1 ACTR5 PDXK RIPK1 GRM4 PLEKHA2 CELF3 NEIL1 CFAP43 GJD3 ZBED8L DCBLD1 G3BP2 FBXO32 DPYSL3 ATP9B ECHDC2
KRT85 CDH18 AMFR MFGE8 DDR1 JMJD1C RET OTOF FKSG62 MRPL18 UCP3 NFE2 PPP1R9A HSD11B1L VPS13A CATIP RSRC2 MUC6 CLCNKA FNDC5 TSLIG3A LMO7 TTC21B PDE1B PROCR
MMS19 PROX1 VNN2 RPS6KB1 ARHGAP45 CBX4 PLOD1 ACTR3C RFLNA LOXHD1 CD151 CDHR2 SLC4A1AP MAPK1 IGFBP7 C1QTNF12 TSKS CLDN9 EPHA6 NUP153 KANSL2 GSPT1 SLC27A6 LASP1 LHFPL4
CTTNBP2 RAC3 SLC8A1 PCMT1 SLX9 ZNF664 LZTR1 CDC42EP5 ZNRF1 FBLN2 CDX1 DCUN1D3 VWA7 TMEM123 DESI1 PAX7 SEC16B KATNAL2 DNAJA4 RNF145 TYMS PARP4 VIM ELFN2 PRSS35
CHL1 PPP5C NREP MAMSTR PHLDA1 POFUT1 RAPGEF4 ADGRB3 FEZ2 SLC25A37 TMEM178A BCORL1 IQGAP1 C4orf51 IL2RB ENC1 ABCC8 EEF2 FGF9 RHOC TRA2B TFR2 EML1 TNRC18 SHOX
KSR1 FTCDNL1 RRP1 DNMBP PARD6B ABCC10 CAPZB NCOR2 SH2D7 MARCHF7 BTG1 PLEKHA6 VPS35 UACA TMEM9 CREB1 ARID1B FTSJ1 BSCL2 FBXO2 NDRG2 FAM3D IRGC UBP1 LYG2
RBPMS PHF19 STUM PTPN13 ITGB1 GFPT2 FANCA KIFC3 C1R NAGA BHLHE40 CCDC184 EOLA1 RAPSN EBI3 S100A4 UBL3 PASK CAMK4 NEUROD4 ANK3 UNC5C COA1 CNNM4 ACSS3
P3H2 TAS1R1 SPANXB1 ZSCAN20 ZCCHC9 E2F3 IDE SNX3 CLUL1 CREBZF PDE6D NHSL1 PDGFB FGF11 HGFAC OTX1 PTPN5 HSPG2 TULP3 C9orf85 PCOLCE2 RPL22 GADL1 ALKBH5 TDRKH
ASCL2 ZCCHC4 SLC25A45 PPM1A GTF3C3 DMPK INPP5D MED24 ERC1 GHR CFAP99 POU2F2 ADO PHLDB3 MAP6D1 INTS9 AP3S1 MST1 ECHDC1 ILK CEP131 MGAT4A COG8 PRPF38A NCF4
DNAJA2 GAA B4GALT7 MTHFR PFKFB4 CHI3L1 FLNA TM9SF3 CCDC144NL HOXA9 ABCF2 CAP2 RNASE4 TMEM222 ATP6V1B1 ST7 GAL3ST4 SAMD11 GHRL STEAP3 SEPTIN4 GOPC EXOSC6 FRZB SMO
UROC1 ACKR3 IER2 ENKD1 LRRC37B GAB1 PIN1 GGT6 NEO1 POLE PFKFB3 CIMIP2B TAL1 KIAA0513 PIGX TTC13 TM7SF3 RHOJ DRC11L JMJD4 COL24A1 IMPA2 EIF3D STARD10 DDX3X
CHRM3 TMEM187 CCDC28B ALX4 CALHM2 REPS1 SSBP2 CLCN4 MROH8 SCAMP4 SGIP1 RAG1 FMNL3 PTP4A2 CACNG2 INTS1 GSG1L LARGE2 WEE1 MID2 PKMYT1 AXL CLDN4 ALK EHMT1
DAB1 ING1 SCFD1 PITX2 PPARGC1B SCARB1 MAPK14 SIRPA KIF5A TLNRD1 MDK FHOD1 DHX58 BCAT1 TAF2 C22orf42 JPH1 EPCAM KCTD14 CALY WBP4 NDRG4 HTR6 COL9A1 ZNF212
AUTS2 SPATA8 ROBO1 FAM227A SUN1 CTCFL ZSCAN12 TTC21A DDI2 DNAJC17 ID3 IL5 HOXD10 URI1 EZH1 AMOTL1 VWA3A SPATA18 RHOH ALOX12B HNRNPAB TBCK PLS3 NKAIN1 NOP14
SMARCD1 ITGA2 SLC38A4 MEIS2 SBK2 BCHE SEPTIN12 TMEM237 CC2D1A DNA2 NPC1 BRD3OS STX12 CXXC1 NEDD4L DNAJC22 KLF6 SLC25A28 TIGD1 KHNYN EBF4 SLC35A3 KRTAP10-1 R3HDM2 VTN
GALNT13 LYNX1 CUEDC2 ITSN2 FRMD4B GPR160 NBPF15 ARL6IP5 ZBTB10 MRPL17 CERS5 BRPF1 ARHGAP11B ZNF232 WRAP53 POLH SMAD4 CCDC57 DYNC1LI2 TRAM1 MTG2 LITAF KRI1 ZNF143 ADD3
BAIAP2 TNRC6C GPT2 CNOT2 RPS6KA1 ISCU SSPN ELF1 SMG7 CDC14B LXN SPIN2B ARHGAP8 KNDC1 CNIH2 CCDC68 LTAP1 TDG CLVS2 C11orf21 EDA2R MKX SEC14L6 PTGFR DHRSX
GGTLC2 KIAA1614 MCOLN2 CASP7 SNCAIP KCNA3 APPBP2 CORO2A CCDC178 POPDC3 FKBP10 CCDC42 UGP2 LACTB RELN CHRNA7 ATXN7 SULT1A1 ANTXRL ABCB1 MMGT1 ADAMTS16 PPP2R2A PHKA1 ENPP2
NUP188 GPN3 SLC25A34 COMMD3-BMI1 PPP4R3B CAAP1 ADCY3 CNTN5 SOCS7 GDE1 NPIPB2 TCP11L1 SFTA2 AGGF1 FBXO21 ZDHHC1 MVK NAB2 FBXO11 C8orf88 ZBTB33 SYNGR4 MMP13 NAT9 SYVN1
ARID4B CIMIP6 OSGIN2 LYPD5 CPNE7 KLK3 NFIA PSD3 PLEKHO2 ACAD9 GLIS1 CNTNAP1 MPP3 RUSC1 EPB41 ZNF219 DTX3L KRT4 SEPTIN8 SUPT7L CRYGB CDK14 MME C20orf144 CCT3
SSTR3 ZNF148 TMEM9B GNPDA1 VAX2 COX20 PLAAT3 PDE8A RAB26 CYP24A1 GPR162 SCML1 TSPAN13 RELB NUMBL SMCO4 HELZ2 BZW1 ARMC5 NUP35 FBXO44 WNT5B MPPE1 CNN1 PYCR3
DOCK6 WDR47 CD19 MIR9-1HG CMTM3 PARP1 FAM227B DUOX1 CACNA1G IGLV3-22 CRTAC1 ACAN ABCD4 MOBP FGD5 KMT5C RFX6 PARP6 PSMD11 PLBD1 SH3RF2 C11orf98 SYNPO2 EHD3 MYNN
SAFB2 MDS2 KCNK10 OXGR1 TNFRSF19 EMCN PEAR1 COMMD1 AMDHD1 LRP6 CIROZ TJP2 PLEKHB2 CCDC122 MAP3K11 DNAH12 DUSP6 KIAA1217 CYB5R5 MOB1A CDC25C TCEAL5 SEMA6A ENKUR BCKDHB
POLR2L FAM229B FBXO3 PGA3 ACTB ABCA3 ASIC4 EIF2S3 CCNO KCNS2 DUSP10 MYO9B ARFGEF2 PLXNC1 ZCCHC8 AFF4 FRMD3 ATOSA PHTF1 ESRP2 TMPO GRIN3B CLEC16A ATRIP REC8
F8 EMP2 RHEX SPEG RNF13 TAF6L TPI1 AP2S1 KDM2A ZNF462 LFNG NR1D1 ULK1 DNAJC14 CLCF1 HS1BP3 HERPUD1 TAF5L HRC CCDC186 BNIP1 TRAJ33 DOK4 FAM193B PHYHD1
KIF3C KDM5B CAMSAP1 AOAH THAP12 TEX52 BOD1L1 PKM VLDLR ABHD6 NUP50 MMUT PRAP1 COL7A1 DMTN VSIR CSNK1G2 SAXO1 TMEM38B SPRING PCGF1 SLC1A5 LOC114841037 HOXB4 TSC22D4
MORN5 ZNF592 EML2 ARMCX5 SLC8B1 CLBA1 DHX32 KHK SNX18 LAPTM4A NIT2 LAMTOR4 SBF2 CSNK1E PREX1 MCM7 ARMC9 STIM2 NEK4 A2M RNF19B AFF3 GSTP1 FZD8 AIF1
AKR1B1 FOXC1 ERBB2 FLRT2 NDEL1 SPINK2 TINAGL1 IRF1 MAST1 COMMD4 DENND2B VPS53 YIF1B RCCD1 SNX7 ZNFX1 MRAP ZNF707 MROH1 TBX10 RPS4X RPS12 TFAP2A ATP2B3 FBXW11
OBSCN-AS1 SSH3 HDIP1 PDLIM2 KDM1A ERGIC1 PPP1R12A FGF2 WIPI1 MAF TUBA1C CAPRIN1 TRPS1 POTEF VARS1 LCORL SHTN1 YBEY SVBP RGS6 NHSL2 IL15RA CSRNP2 MRNIP ZMAT1
CCNE2 VASH2 SEMA3D GK RAET1E ARK2N FAM3A PSG4 APLF KRT10-AS1 ZDHHC3 NEGR1 MYO9A GNG8 PLAAT2 GSTM4 COL2A1 HDAC2 TMEM64 RABEP2 CENPQ PPP1R3F INO80C ZNF503 PPP4C
LIPH BEST2 GSTM5 MCEMP1 HLF ADCY5 MYL11 ADAMTS3 ATAD5 CD300LG AKAP9 MPHOSPH8 ZIC5 KRT9 JPH2 MYL7 PAK2 IFRD1 LEPROTL1 LBR KRTAP2-3 CNTNAP2 RNF103 FAM13B GMPS
PGBD5 ADGRA1 MAP1LC3B CALML5 IL6ST MDGA1 TPM2 CELSR1 SMIM13 DTX3 METRNL PDE7A TBX3 CD4 NFKBIE KLK1 PRELP TRPM6 KIZ KHDRBS1 C2CD2 NUDT4 ZNF146 CASC3 ERMN
PNRC1 CALM1 RAPH1 CHKB ZBTB37 COPS2 MYO1F STX3 REX1BD SERPINA12 PLAC1 MPZL2 RAPGEF5 CPT1A SVIL COG2 ATP23 TMEM130 CIBAR1 DDX18 TP53I11 NT5DC2 GCFC2 RPP38 GIPC3
TAFAZZIN GMDS RPL36A LRRTM3 KLK10 MYCBP2 UPP2 CSNK1G3 DLEU1 CYP1B1 RNF130 RNASE11 KAZALD1 ZDHHC9 TRPV5 TRIM47 GJA5 ELK3 KCNK12 FBXL18 ARHGAP24 FYTTD1 ADAM20 SFTPC GREB1L
RPL8 C1QTNF5 CEP170 ASRGL1 MAN2C1 DTNB CSNK2A2 HIBCH QRFPR PAWR ZBTB35 UBA7 MTREX ITGB2 RHBDL1 ASPDH TMEM68 TMEM229B STX5 RNF187 IL17RC ATP1B2 HES1 MSL1 CCDC112
BRINP3 CCDC38 FAM162A METTL22 KCNG3 TAF15 NBPF19 PTGS2 SMARCAD1 POLG ARID1A FAM161A HLA-DMB MFSD2B ELMO1 SRP9 B3GNT3 BCAS3 CYP21A2 DHX29 KCNT2 SH3GL3 TMED5 PLAA NKD2
AKAP6 CCK RBM11 PRPF40B CAMTA2 SIGLEC15 COX6A2 SLC12A9 SCN1B CHD2 NIPAL1 TSPOAP1 CST4 NKIRAS1 MAGI3 SMOX ELMO3 UBE2O SLC22A8 ANKEF1 GARIN1A TJP3 KLK8 TNNT3 ZNF467
KCNAB1 SGK1 CXCR2 RCAN3 RRP9 DPYSL2 CACNB2 NELL2 DTX4 QARS1 PET117 ST6GAL1 TPGS1 SIX3 SMPDL3B EIF2B4 PRLR TUBB3 YPEL3 PRDM12 RTL8B NR2C2 LRRC43 B9D1 CLCN3
MBIP ATP1A3 C2orf15 PIP4K2A GNL1 UNC80 TOMM20 FGF4 GAP43 TMEM184A ETV3 BGN KLHL29 PRKACB NDRG3 ATP2A1 ZFAND6 RUNX1 LRRC17 SH3GLB1 B3GALNT2 ARHGAP27 CSHL1 CDKL5 BCAP29
TRAM2 PLA2G4E LOC645967 LIMD1 MYO1E ARHGEF40 MRC2 OR9A2 COMMD3 CDK13 POFUT4 C19orf81 ASAH2B PDXDC1 DOP1A ZFAND3 CENPB LAMB2 EP300 USP39 GTPBP4 NUB1 ATPAF2 IL13 CD2BP2
CYP27C1 MUL1 SEMA6C PC BOC ECPAS GGA3 ACSL3 ASMTL HNF4A GDAP1 TTLL11 ATP2B2 SH3BP4 PCM1 ZNF277 GJA3 CERS6 G6PC3 ANKRD63 ALDH16A1 GLCCI1 RAB7A RYBP VPS26A
ZNF444 LDLRAD4 TLE6 SYDE2 NMS CHRM5 SAXO5 RRP8 CEP104 DUSP22 HIRA MYADM SLCO4A1 RAB11FIP5 TMEM150A GCSAML RNPEP ZRANB3 ANKRD40CL CEPT1 CACNG4 AURKB AUH AARD APOBEC3B
PIWIL1 WDR7 LAIR1 ZFP92 PHC2 NLGN2 USB1 S100B PTK2 NPRL3 RWDD4 TSLP BDH1 ZNF674 PTTG1 EPHA10 BDNF ANXA2 FURIN CEP120 KLHL2 DNAAF5 TOB1 SHC4 CMTM2
LIG3 ZC3H12A ARHGAP28 GPR161 SS18 LRR1 SRSF3 NAA40 ATP5F1A BCL11B PPIB EGLN3 PLXND1 C1QTNF6 AMPD1 ASPHD2 TPD52L2 GEMIN5 PRPH MLXIP KCTD16 TCF4 FGF20 CHIT1 MAP1B
PIERCE1 TNNT2 MATR3 PLCB4 CLCN7 DBF4B MTA2 TTC24 PPP1R35 ZNF236 STON2 ARMC8 TBXA2R RABGAP1 CLEC18B ORC4 HECTD2 GARIN2 GUCY2F TNFSF13 SLC19A3 SKIDA1 SELENOW ALOX15 ANKRD20A8P
JARID2 ATXN1 NABP2 PTGES2 POU6F2 ZNF774 ZBTB11 COX15 ZBTB18 TDRD5 BARX1 GPR146 OGFOD3 LUZP6 URGCP-MRPS24 IKZF2 DAPK1 SENP8 GSC2 NME8 ZNF846 SPATA22 RASGEF1B U2SURP ARPIN-AP3S2
SQOR CTBP1 RNF216 ACVR1B DENND2C MCFD2 DPF3 ZNF365 MSMP MICB MYO1B IQCE SHROOM3 KRT18 TGS1 NFIB CACNA1D RFX2 ABCA7 SP7 XPO7 NBN COL11A2 LRP5L DDIAS
SAP30BP C1QL1 GSN SRSF9 PIK3CD TCEA2 KCNJ9 SLC26A7 MEN1 RGL4 AHRR HMGCLL1 EPOR RALGAPA1 HINFP CDC25B ENPP1 EME1 SMAD5 LANCL2 EFS TOX3 BTNL8 UBC GPR78
CASZ1 SNRNP40 CAMK1 ZNF687 CLIC5 SSBP4 SPEF2 G6PD KHDC4 ERI2 ACTA2 SCO2 FAM185A ST3GAL4 PLCD4 ALAD LUZP4 PEPD MED22 DHX36 MSN APC RRAD GPR108 GAB4
RNF220 RGS19 CRLF1 HNRNPD CD99 CNTLN SCAND1 CASP3 SYPL1 HPS6 CACUL1 CCM2L NKX6-3 TBC1D7 DSC3 CPEB2 TP53TG5 ZNF843 CEP350 BRPF3 GCLM VDR ANO3 TMEM191C COL27A1
GLI2 LSM11 ZFP91-CNTF ZMPSTE24 SPINK5 NOD1 ZBED1 KMT2C PIDD1 TRMT13 TMIGD3 ODAD3 TM9SF4 AGTR1 TUBB4B SCN9A B4GALT2 ADCK2 HEY1 FANCG TP53BP2 UBXN6 VAX1 PNKD SOX7
KCNA7 TENM2 TTLL9 ITPK1 FERMT2 B4GALNT3 APBB2 ETNPPL MCM3AP PDCL2 DEF8 CHD4 RPRM DSG3 CLSTN3 ANKRD29 CLDN5 FLT4 CT45A1 TIAM1 KCMF1 CA10 EIF4H FZD2 NFIX
SLC7A7 STIM1 PRRT4 HSPB1 ERMARD ADH7 CENPS-CORT PHTF2 CEMIP2 LRP3 FAM9C KIF5B ARHGAP26 PIPOX PGR CRABP1 AMOT ARFGAP1 KLHL14 HS3ST4 PON2 RPL12 PCGF3 HERC4 PRPF40A
FAHD1 SPOCD1 SPIRE1 CNOT1 MPIG6B NECTIN4 SCCPDH DHTKD1 MMP11 KRT77 CEP170B BRD10 PACS2 ATP1B4 HK3 SLC22A5 NGFR WWP2 DHX34 MTIF3 NDNF BLVRA TMSB15B TRIP10 KISS1
CYB5D2 SNX14 C1QL4 BAIAP2L2 ACTN2 ITGA7 MCOLN1 HOMER1 ZC3H12C SLC19A1 CCR3 AGBL2 TAB2 LCN6 SEMA4D IFT27 ECI2 ACSL6 FOXN3 RBMS1 EXT2 NPEPL1 NANOS1 ASPNAT BEND7
AMZ2 MCC TEX9 TIMM44 PHF24 STARD8 WNT6 ADAM19 STK11 DZIP1L CARD11 PDIA4 STK25 GEM LPIN2 CCNC VWA5B2 LRRC52 RAD9B DAXX HOXB3 KITLG ATP6V0A1 PALM3 DLGAP3
INO80D HLA-DMA CPEB4 EFEMP1 TMED2 AFG1L PRTFDC1 PABPC4L ST8SIA1 CNPY4 KRTAP19-1 ATP2B4 NOXA1 SCAI KLHL28 MYO10 POLD1 ZNF764 ZNF644 FOXL1 PLEKHG5 TMEM190 SMARCE1 LAMA5 TAGLN2
CBLN2 JAZF1 CCER2 CELA3A WDR49 C16orf95 MARK2 SUMF1 COG4 CD6 LMBR1L SLC7A5 PRKAG2 MUC2 PIP4P1 CELF5 ATG4C KRAS CCL25 TSHZ2 HBEGF LCK MYL3 B3GALT5 ZNF121
RAB2B AXIN2 TMEM62 MCUB TENM3 KLF13 FEV MED21 CNGA3 TXNL1 CILK1 KLHL21 POMZP3 AVEN FBXO22 HR TRIM11 MOB3C MAP3K1 ANXA11 ELMOD1 NID2 SLC38A2 ZNF384 PAN3
SLC25A44 LHX8 CDC50A ZIC2 WDHD1 CREG2 U2AF2 HROB CABLES2 GPRC5C AHCYL1 POFUT2 TMEM143 CALML3 NRP1 FXR2 KRIT1 ARRDC2 FNDC4 FOXP4 YBX2 JUND ANKLE2 MAPK15 CSPG5
ZNF589 SIRT1 GIPC1 STAC FXYD1 INO80B-WBP1 CPOX SCD RYR3 SLC12A1 SPEN PROK1 ETFDH TRIM31 YARS1 WLS DRICH1 WNK4 PXMP2 CDK5RAP1 NOL11 CD177 GRIA4 SH3BP2 MAST2
TMEM78 PFN1 TRIM9 S100A2 NPTX1 APH1A ADM5 TBCD RAD23A TCIRG1 TLDC2 FASTKD2 SERPINC1 PLEKHA3 GSAP MATCAP1 DAPK2 LHFPL6 BAZ1A ASPG WDR31 CITED2 GATA1 RTTN CDV3
SHISA5 PLEKHG4 TRNP1 SLC1A4 BIRC5 CADM2 SYT7 WHRN GRAMD2B CDHR1 B3GLCT RPS29 HELLS TNK2 NECAP2 CHAF1A PCOLCE ADAMTS1 ANKRD45 TMEM209 CDH22 RNPEPL1 PTBP2 C17orf58 ZC3HAV1
ZBTB7A BMP4 USH1C RNFT2 RAP2A AGO1 TRIM13 GPRC5D SLC32A1 C1QTNF1 DNAJC8 HERC1 TCF20 CLIP1 CPM PROKR1 KIF9 ARAF KCNAB2 HNRNPA2B1 DENND1B FBL REEP1 CENPP ATL2
NTMT1 IDUA RAI2 CNOT3 KANK1 SYMPK RUMY1 KCNC1 TLE4 KCNJ2 ARRB1 TRMT10B GFOD1 COXFA4L2 FLRT3 GCA PRSS22 LAMTOR5 TMEM91 ASS1 KLHDC10 KLHL30 TGFBR2 RNF111 PCP4
RTP5 MYOD1 CRLF2 UPK2 CHST11 FBH1 ITGAX PYHIN1 DICER1 KCNQ5 SCN4B DAAM2 SRXN1 CLIP3 SEMA4B SKAP2 TMEM132A PPP1R15B RBCK1 CFAP97 DCBLD2 PLOD3 NLK ADAMTS5 SLC6A6
RUFY3 GPR137B KLHL5 NDST1 TRAF7 INAVA CLU PIAS1 GPR4 CXCL5 MPZ ZYX HNRNPLL BRIP1 HDAC3 RPS19BP1 PHYH B2M FIGN USP2 EGLN1 USP12 ZSCAN9 CABLES1 TFAP2C
PGGHG CNOT6 EPN3 MED13 ATXN7L3 TSPAN32 ARHGAP12 CNIH4 ACBD6 TMCO4 GLP2R HHATL PITPNM1 SLC17A7 ESPN TRAJ2 C5orf24 PDCD6 AKT1 ATP2A3 SLTM SGPP1 HOXC5 HMGB3 KCNK2
YTHDC2 TRIM2 BOD1L2 FBRSL1 PLD3 SDHB ZFYVE9 SPMIP4 GFUS NABP1 IGFL4 PRRC2B DLX1 PLCB1 SAPCD1 C2orf68 WDR83 MROH6 BPTF DPP3 PIAS3 EFCAB7 SLC16A10 TRIO WDR76
FAR2 S100PBP MARVELD3 DLST LPL KBTBD2 EEIG2 NUMB VIRMA LIMD2 WDR54 SH3KBP1 GPR27 CES3 HUS1 CLVS1 RAB11FIP2 HAS2 IQSEC2 GSDMD MAGEA12 PER1 TMEM167B PDE4D PYGB
NFE2L2 HERC6 SLC22A6 NCOA3 HDDC2 DBNDD2 PLSCR3 ZNF160 STIMATE-MUSTN1 CMTR1 ACAP3 SEC22C KCNJ5-AS1 RASIP1 SELENOM GIT1 PROSER3 RASGRF2 CDHR4 SLC9B2 STX1B PRSS16 H1-0 THRB CD5L
LARGE1 NME3 CARMIL2 COL18A1 MDGA2 SVOP PTMS SLC22A14 ELP2 IGSF1 ANGPTL7 ADARB2 SV2A ROR1 RNF212 DOC2A RASSF5 XKR8 MAPRE3 DOCK3 FAM110A ARID2 SFI1 ANKK1 SPTB
EFEMP2 TRANK1 FHL1 CSF2RB OR8G1 LOXL3 RDH13 B3GNT6 EMILIN3 IL22RA1 SCAF11 DYNLL1 XPO5 ACSBG1 ST14 SEC14L1 LAMB4 ZNF362 GPNMB SLF1 HSPA1A IFT43 TRABD NCOR1 SLA
CTRL LTBP3 PER3 ANK1 SHANK3 BZW2 INF2 NSG2 CATSPERG C6orf47 HAUS7 GLI3 OLFML2B DDX42 CCDC97 HOXB5 THBD ERMP1 CHCHD10 MBNL3 LRTM2 TGFBR1 MDC1 MPC2 CACNA2D2
LCNL1 DPYSL5 GGCX MED12 SLC8A3 SURF6 GLB1L2 CAMKK1 CDCA5 BRI3BP CDC20B TRIM52 ENTPD4 RFX5 FOXG1 PPCDC DCTN5 ANKRD18B DST TTLL1 GOLGA6A UBOX5 IFFO2 NR0B2 ACBD4
CRYZL1 ATF5 SPON2 TAFA2 ITIH4 PDLIM1 MYC NME9 PIK3C2B CALD1 MBTPS2 ACVRL1 SSR3 LIMS2 ZNF564 OPLAH NIBAN1 TTLL6 PRICKLE2 PCMTD2 SPAAR PIH1D2 RECQL5 SGK3 IRF2
NR4A1 PLPP5 AP5S1 CCDC181 CREB3L4 LIMS1 VEZT PTMA SHLD2 GNAO1 EXOC5 CCHCR1 PPARD QTMAN TSPAN16 UBE3A MRTFA GUK1 ATN1 GNB2 CLPTM1 FSHB MT1X RNASEK SECISBP2L
KLHDC1 PIGH NAA30 COPS3 NOP2 INPP5A KIF25 EIF2AK3 ZMIZ2 ZNF623 PSG5 SLC7A11 PSMB9 NUDT9 BCL6 UXS1 TBX6 TMEM74 GATA4 NCKIPSD MAOA SUMO1 SNRNP70 FSCN1 MAPKBP1
TCEANC2 HMBS KLHL18 UBE2A MTAP GRHPR CCDC117 SLC49A4 ZSCAN31 GMFB CREB5 TMEM25 CST3 PSTPIP1 PRKD2 SLC37A3 DDX23 SPRYD4 UPK3B AMHR2 LMNA TAF10 VPS37D ABCE1 FAAP24
ATP6V1G2-DDX39B MIDEAS ARHGEF11 FRS3 IFT38 SLC44A3 GUCY1B1 CALCOCO2 SPIDR KDELR3 AK4 GMNC C18orf54 ACTR3 SF3B6 IL18BP NRROS TACO1 CRYGS SEMA5B SPN ZFYVE28 TENM4 TPCN1 PAK1
SLC47A1 PRIMPOL ICA1 CYP2U1 SLC26A6 IFT25 FAM50B NAPSA HOXA3 COPS5 LPCAT2 PRNP ENTR1 SPSB4 SLC43A2 KDM7A GSTCD TPD52L1 CRAT MMEL1 PIP5K1A PALM SLC25A40 FHOD3 SH3BGRL
LAMC3 MPC1 CTU2 CLCNKB ATP6V1G2 LPAR1 UBE2S MC1R BRD2 TRBV28 USPL1 ZNF618 MYCBPAP FOXO3 APRT AZIN2 PIK3R4 AGO3 ARHGEF4 ZNF609 SLITRK5 MARK4 NDUFB9 WDFY1 DHRS7B
PSORS1C2 CPEB1 TMEM179B ADGRL3 BORCS8 AVL9 TXNRD2 ITGB4 PRKG1 BTAF1 ANKDD1A KCNS3 TSPAN31 CSTPP1 DNAH10 CEP164 MCOLN3 UNC93B1 RDX UBAC1 ARHGEF1 DNAJB6 LDHB COL25A1 GAL3ST1
WWC1 NRG4 EVA1A PLPPR3 AMOTL2 RASGRP1 MRPL37 TBPL1 SETDB2 NAA60 PMEL CUX1 ALPP CRELD1 HIPK3 HSPB7 DEAF1 GRIK3 PTGIR BCL9L DLG1 SEH1L ITGB3 COL19A1 CNOT10
FKBP4 SSR4 ZNF709 DEGS2 MAGI1 PHF21B CMTM4 CTAGE1 CFAP74 TC2N ITGB1BP1 SNX9 PCGF5 MAP4K3 IARS1 SPP1 CAB39 CDK9 MUC1 KCNJ8 RAB2A BEST3 SLC16A7 RBP1 LUZP2
CFAP36 PPP6R3 ATG5 SCAMP5 TFB2M EEF1G ADCY1 PRSS23 MYO18B DGCR6L APOBEC3G SLCO3A1 MAP2K4 BEAN1 FAM13A CDC42BPG GPR6 SH3BP5 TRIML2 FAM241A HES6 DPP9 RHOQ ZBTB38 AKT3
FBRS UQCC6 RBM6 SH2D2A IFT88 BICD1 DHX16 UNC119 VPS4A ARHGEF39 DRC4 DGKI XRRA1 DEXI CCDC107 PLA2G6 NFAT5 PTPRU HOXD8 TBX22 SERTAD4 MANBA COMMD7 IL18R1 VPS72
ZBTB1 MYSM1 SEC23A TANC1 PALB2 GALNT12 PAXBP1 MINK1 HECW2 ID4 NDUFC2-KCTD14 LRRD1 PLIN2 PRKCSH ADORA2A SEMA3E CPLX2 ASH1L P2RY6 CALHM5 GADD45A TRMU HYCC1 FNIP1 PTX4
SETBP1 FOXP2 MAP4K1 SIAH1 COPE USF2 VPS13B BPI LYPD6 CRISPLD2 FBLIM1 CPE B3GNT4 ANKRD16 ATXN2L RNPS1 NEURL1B TESK2 PCLAF GUCD1 HOXD3 XPNPEP2 PDE6B ALDOA NUDT11
CRACR2B QSER1 AQP6 CEP57L1 GCNT2 TEX29 ZAR1L GMCL1 FAM193A ESRRA VCAN ZFP30 HECW1 TMBIM6 RAB1A PGRMC2 DCDC2 NAP1L4 REV1 MYBPC3 FDFT1 ARID5B SYNM GAS6 INTS12
SNX17 CENPH MORN1 XKR4 TUBE1 PDE10A GALNT4 SENP5 RPRD2 TMPPE DCAF11 GID4 ITSN1 SMAP1 PYGO2 MMD SLC51A NOL4 PKP2 MITD1 TUNAR EPHB3 VHL CLPB HNRNPF
CDH11 PRCD VAV1 CCDC71L C5orf47 ADCK1 PDCD2 IMP3 NRSN2 HDHD3 SEMA6D HCRT FAM241B CEP19 PCDH20 LRP1 DGKQ LGALS4 TRIM29 PHKG2 SAMD4A IRX4 ASIC1 CDKN2A L3MBTL2
PPIF PNRC2 DIS3L2 RAD23B PARP9 RALGPS1 BLTP2 TK2 METTL9 GLE1 BBX PARPBP MT1F GPBP1 IGFBP6 MIA3 PHLDB2 MMD2 CEP43 CDK19 PABPC4 TSPAN5 TSPAN15 RPH3AL KDM3A
PNPLA8 MMP15 KCNH5 TEP1 ADAM21 EGFR MUC12 KCTD15 POLE3 LIPC FOXO4 FGF19 FMN2 SHC1 ASPA MCM5 MLPH ROR2 SLC6A11 PI16 LTBR RNF166 CHD3 ACAA1 ADAMTS15
TRAPPC11 RAB35 IMPACT NXPH3 ZBTB4 GDF6 GPR176 PLG AGO2 RABGGTA TEX54 TRPV3 TCF25 ALDH3A2 SLC48A1 AHNAK C3 SIPA1 MMP28 FBXL19 GNAL NXT2 CFL1 IFT122 TXNDC15
ZKSCAN8 DDB2 IRX3 PCBP1 CTH BACE1 SH3BP1 GORASP2 THSD4 PSME3IP1 EP400P1 ADCY8 CDR2 RARB GRID2IP GPER1 MTHFD2L HNRNPA1 IQCN GALK2 PNMA1 DOCK8 GOLGA7B GASK1A HMCN1
GABRB2 EIF2D CXADR HPS5 REG3G PPT2 VAT1 LRRC61 CD276 NBEAL1 PRKAG1 SYNC DCX DGKK SLC6A19 DNMT3A ATP6AP2 GRID2 MEF2D ACY3 EFTUD2 MARCHF4 RALGDS MSX1 MX2
LSM14B TSC2 SALL2 GDPD2 SLC75A1 CYP2R1 ADGRD2 NR4A2 EYA1 INSRR RERE NIPAL2 SQSTM1 TMEM67 PLD2 TLE5 GPX3 ZNF354A INO80E PTK6 KCNH8 KCNN2 NKX2-2 DYSF USP38
CCDC110 ELAVL2 EEA1 PRXL2C IFNAR1 YIPF2 ITM2C CARMIL1 ATP6AP1 SEC14L3 PTPRS WDR26 MED16 RECQL4 ISLR2 CCKBR MAP1S ZNF70 SRSF12 GIGYF2 P2RX4 TGFB1I1 RFPL2 ROBO2 TUSC1
BCOR NDUFAF3 KRT72 DIO2 GAGE13 RUBCNL CHKA IGF2BP2 APBA1 KHDRBS3 PGAP2 CCDC34 ATP11B GULP1 ECE1 RBM20 RIC3 DYNLT2 PCBP2 EPS8L2 PRDM8 ATF3 MCF2L2 CGB7 CEMIP
BIN2 ISL1 GNG4 UTRN CSKMT INTS8 JAGN1 HACL2 THOC2 APOBEC3C NRXN2 LOXL1 GKAP1 TSPAN17 KLF10 PLAAT4 PEX5 NFKBIA MAN1A1 NECAB1 TRABD2A PPP2R2B GMEB1 ZNF280D HNRNPH2
GALNT11 ZNF451 ING5 DSTYK RBM3 PIERCE2 TRAF5 SV2B ACOX2 PPIP5K2 ASB2 EMP1 SYTL1 SLC37A1 LY6K SYNE1 CR2 GRB10 ERAP1 LNX2 TNFSF12 ZBBX LACTBL1 MEIS3 STAT2
RPGRIP1L CFAP410 PJA1 SNAP91 PROS1 ZNF646 ATAD2 CFP C1orf53 CCND2 NIPSNAP3A RGL1 SP110 CACNA2D3 MED25 CABP5 DNAJB14 DTNBP1 FOXK1 ASPRV1 TRDMT1 ZFHX3 ZC3H7B ASGR1 COMP
KCNAB3 SIN3B PLOD2 BCAN EIF4G2 TIPRL PGBD1 ASNS MGME1 LMO1 PRC1 RNF41 DCUN1D1 AKNAD1 ANKMY2 MAN2A2 PAX6 SPIN2A MIIP PTGER4 TRIM43B NFKB1 NMU SPATA13 SHANK1
RUFY4 FADS1 PITX1 WNT10B IL17D SMARCA4 P2RX2 PPP1R18 PTPN21 LPAR4 LEMD1 ARMH1 ACAT1 CDCA7L STRN4 KIAA0586 ZNF529 DNAH8 NFATC2 PARL ATP2C1 TRIM6-TRIM34 CUZD1 PAX3 USP24
STRA6 RPLP2 PRKACA PSMD4 FBXL8 RNF157 SAMD3 FHDC1 SLC9A8 TNFAIP8 LMX1A PANK2 VARS2 CERS1 DMAP1 GALNT14 MYO18A SERGEF CERS2 DNMT3B ROCK1 STOX2 SHOX2 TRIM6 EIF4G3
EMB TM4SF4 CADPS2 MFF LRRC31 BICRAL COMT TOB2 ABHD12 DHRS7 GRM2 DDRGK1 PARM1 TFE3 IGHD6-19 TM6SF1 CORO2B TNFAIP2 ACE NXPE3 C5AR1 TTC16 NXN TBC1D9 OGT
FBXL2 RAPGEFL1 GNAS SLC25A14 RIMBP3 CENPN AFG2A BBS7 AASDHPPT ZFTA PPA2 KIF17 ZNF683 PTH2R NSG1 VWA8 SFTA3 CRISPLD1 ARHGAP21 ZNF268 ZNF133 PRPS2 HDLBP LSP1 POLR3B
RAD21 PFAS CREB3L1 MTA1 ZMIZ1 MTURN PPP1CC OSER1 VXN TFIP11 WDR12 RTL5 DUSP1 WRNIP1 BRD9 NAE1 KLF3 NOL9 TSEN15 TPSB2 ARB2A AAGAB GAREM1 TTC12 DFFA
TLE1 DNAI1 RNF138 TNR NOSIP PURA MTERF4 GCSH EPS8L1 NUMA1 SCRIB RORC RGCC DNAH11 MACROH2A2 ERCC2 GRM8 KCTD7 CALHM1 CCND3 SNCA LMNB1 CCT6A ARSL BIRC7
CPNE5 LGR6 GRAMD1C CRYBA2 LITAFD SOBP HSD17B4 P3H4 GPR21 ZNF608 EEIG1 MAN2B1 RNF123 ASPHD1 CELF1 SMAGP TAP1 PCSK6 HSD17B11 DYRK1A RIMS3 STX16-NPEPL1 DACT1 NOP16 DCAF16
TCF3 KLF11 JPT1 SRRM1 PRSS53 CCSER1 OLFM2 LSAMP CAT DUSP18 ZMYM5 PYM1 FSTL4 STX10 RPL7A FAM168A FOXK2 KRT10 SRPRB GCDH EIF4G1 RFX1 PHACTR2 KBTBD8 KEAP1
BPIFB1 CNOT6L CNDP2 UBL4A MLF2 GRIN1 LYST ATP2A2 ECSIT USP33 GPR173 HBP1 ATF2 HDAC10 AIG1 CYFIP1 GLYR1 TSBP1 STAP2 NFATC4 SLC11A2 OSBPL9 LARP1B PRKCZ CYP2J2
BEX5 SV2C CRYBB3 FKBP8 CLIC4 ZNF521 MAP2K2 FAM89A LSR GALR3 GUCY1A2 TSC1 VPS33B TMEM26 CACNB1 GALT SELENOS MUC3A NECTIN1 ZHX3 FOXJ1 TMPRSS11E LYRM1 LRRC42 TATDN3
EPX SHOC2 AMN CTC1 PRKAR2A SLAMF8 SAMD8 HIGD2B WIZ ZP1 STK24 ALPK1 MYO19 AQP4 FGF18 G0S2 KNCN FAM20A TALDO1 CUL4B FGF8 USP36 DIS3L ITGB3BP FOXP1
FAM167B NR5A2 FDXR MMP23B CDC45 MRPL51 GPR85 SACM1L MTMR3 TTC23 GMPPA ILDR2 SLC35D2 BFSP1 AMH CCNYL1 EPHB2 CD81 HSH2D MCM4 C12orf76 RND3 PLEKHG1 S100A10 TSPAN4
CDH6 NEU1 LTF ODAD1 PKP4 PLK1 NT5DC3 CCDC146 TCF7L2 ZBTB25 ACOT11 ENDOD1 SPIB BASP1 SPAG17 MUTYH CD180 FOXJ2 DPP7 ZBTB45 AACS ARL5A GOLM1 TTLL7 ANKRD39
OTULIN DCTPP1 TNFRSF14 CADPS C1QTNF2 ZCCHC7 PLAGL1 FAM117A RANBP9 PRG3 BLOC1S6 PGS1 FGFRL1 MRPL19 PRR11 CBX5 EPAS1 HOMER2 EHBP1 CHRNA2 BOLA3 TRMT2B IGF2BP1 NONO HAPLN4
TSC22D1 CRYBB2 PHACTR4 ZDHHC2 HERC3 CSNK1D MMP24 NGLY1 KCNJ5 PACSIN1 E2F2 PLCB2 PHAX NOS1AP ATXN7L2 PAH NOL8 RIPOR1 UBXN4 CLNS1A EDN2 MAPK10 IGF2BP3 CASP6 SEMA3C
ADAM15 SLC41A3 LRCH3 RLIG1 EIF4B BRCA1 ETNK2 C9 UCHL3 N4BP2 PDP1 SNRNP25 ITIH3 SRPK2 STT3B LETMD1 NRN1 CLK1 EDC4 CACFD1 DCHS1 DIMT1 LRRTM1 POMGNT1 RBX1
DENND6B ELAVL1 UBE2L5 GGNBP2 RIOX2 XIRP1 RER1 PAK6 CDC23 CTIF SELL RPS26 P2RX6 PANK4 HAAO HEY2 KLHDC7A YTHDF2 TMEM97 SLC22A31 KAT6A CRYBG2 ABTB3 NIBAN3 AGFG1
PRDM15 NFASC GALNT10 DSG2 IGSF9 PRKAB2 DNPH1 GSTA4 GIN1 DMRT2 BMPR1B SHISA9 ZEB1 CD48 RAC2 GABBR2 NOBOX CIPC CHRAC1 KCTD1 KCNC2 ANO9 EXOC3L2 HOXB9 PLB1
GAPDH ARHGAP33 ROMO1 LNPK MRGPRG VGLL3 IDH1 INTS2 RASA1 ATG12 SMURF2 TMEM131 ATP8B1 CKAP2 NLGN1 POLR3C ISG20 WDTC1 FAM133A MRPL24 CCDC83 SPTBN1 TKT SNX25 TEX261
CSRNP3 CD300LD SLMAP SHD RGS3 SLC9A3 CCDC85C KPNA2 ALOX5 HOXC4 ADAMTSL3 PRRX2 NR1H3 SLC18A3 ATXN2 PELI2 KIRREL3 TRPV6 EML3 MDM2 RTN4R SLC36A1 MGAT4C TEAD3 SPCS2
GPR158 SPATA1 KCNIP2 RTN4RL1 PARVB LOXL4 TSPAN12 RAP1GAP2 LMO4 NEURL4 AK2 WDR45 CPAMD8 PGAP4 RPAP1 BMP1 ZNF860 MAP2K6 PRELID3A CELF4 KLK5 NUP85 PRDM16 BAZ2A ACMSD
SULT1E1 MRPS14 ITGA10 SEMA3A SPECC1 HNRNPU KBTBD3 MPDZ EIF2AK2 ELK4 HSF1 MPP2 DNAJB9 TFAM IRX5 CAPG TRAJ61 JAKMIP2 GRID1 MTUS2 STXBP2 POU2AF1 PSCA TLCD5 SLC5A10
ANP32E MFRP GRIK5 SLC38A1 APH1B DNASE1L1 OCLN GK5 TCEAL4 EEPD1 SSPOP HOXA2 NEK5 PLVAP TMEM196 SETD5 TMSB4X FBXO7 CARMIL3 TGFA RPS6KA4 LEF1 RSPO4 BID NR0B1
ESRRG OR10K2 ZDHHC19 SYBU TRAPPC12 MGST2 APOLD1 TRIM7 LSM7 ATXN3 USP14 PPFIA2 NECTIN3 EVI5L ZNF804A SIRAL2 TMEM65 NPAS3 CANX DEFA6 PLEKHA5 PIGR PLSCR4 CLPTM1L AKAP8
ACSF2 JPH4 CCNI HTR5A SOS2 TUBB6 FILIP1 GIGYF1 FHIP1A CDK2 HHIPL2 MRPL55 RNF207 AP3S2 KIF1B CDKN1B IGLJ7 HMG20A DSE NSMF EDN3 RCAN2 SMAD1 ING3 SEMA3G
ADAM2 SNX33 SARM1 CTNNBIP1 BMP6 TBC1D16 GCK VKORC1L1 DEGS1 LRFN5 BICRA AKAP11 KCNB1 ENO4 SLC9A6 SAMM50 TMEM53 CPVL YPEL4 SPACA9 TMSB15A CCN5 EXOC7 SLC39A1 PARP3
EYA2 SIDT1 ANO2 FARSA COX5A CRB2 HLCS BCL2 B3GALT4 ACBD7 CMTM5 ATXN7L1 BATF3 ZNF558 PILRA SOD2 SP1 YWHAZ MIGA1 INTS14 SPTBN2 FGFR1 LAMC1 APEH ARMC7
TLK1 BMP8B KCTD17 OR56B1 APLP1 CSF1 INTS3 CUL4A ALDH9A1 NCOA1 LHFPL5 SLC35H1 POU2F1 ROM1 TNNI1 PSMA1 IPCEF1 CARD10 CCDC150 IL21R MARCOL TMEM212 RGMA CDKN2AIP PSMG2
IRS4 CELF2 ZC4H2 SLC27A3 CAST POLR3G CYP17A1 HINT2 KRT6A GTF3C5 BLTP3B NMT1 LAMA2 PDAP1 NDRG1 CAV1 TOX4 CDC37 BRF1 NRTN NUTM1 MRPS27 RAD54L REL LPCAT4
TMPRSS6 PABPC1 PTPRO NFATC3 CDK3 S1PR5 ANKRD24 PTPRF FBXL14 CTNNB1 GRK4 COA5 PPP1R9B MRPL3 ABHD17C KLHL35 C16orf89 SSC4D BATF2 SLC39A14 TRHDE INTS5 MRPS7 TASOR MBOAT1
CCP110 SAXO4 ANKRD20A4P IL9 NELFB WDR17 WDR6 LAT SMIM22 STX11 RAB5B NDST3 HDAC1 SVOPL CPS1 TMEM134 ZNF621 CLPP SMARCA2 PINK1 HS3ST5 PPM1L SLC68A1 SPTAN1 TSHZ3
NRN1L DMRT3 VEZF1 IQSEC1 NFS1 H1-2 BEX3 HOXB2 ATP13A2 FOXF2 FYN ATP10D NARS1 ARHGAP40 DMAC2 PSME1 VAMP8 CTDSPL ANKRD13B GCNA SCAMP3 FST DEPDC7 APLNR PDE3A
TBC1D2B TARS1 TMEM214 PRKCH CENPS DRC10 ACSF3 TRAPPC1 CCDC188 LYPD6B MED13L ELP1 SLC25A25 SUPT5H E2F7 SIPA1L1 SFXN2 RBMS3 HOXA4 OCIAD1 UBA3 NDUFA9 RNF19A HDAC5 RPGRIP1
MAP4K5 RTN4 A2ML1 C19orf48P NT5C1A PLCB3 CAPN14 USP49 TBCC CHCHD7 PIGBOS1 NUDT4B UBTD2 SMAD7 MKRN1 PTAFR FERMT3 PFKM CABCOCO1 TNPO2 RAB34 PPM1M PIK3R1 MFSD6 AP5M1
FAM81A BCR CNGB1 VIPR1 TAS2R1 ANO8 LRIG3 TNXB FRMD5 ZNF280C VCF1 P2RY11 KLF8 TJP1 NAB1 STK4 ADAMTS14 SCML4 NOS3 LUC7L FANCC IRAK4 CEP76 MTRES1 RDH5
PRORP SMARCC2 CERK TMEM168 NOXO1 CLCN2 OBSCN AGBL4 EXD1 MYH11 AIMP1 NSUN4 PARN GAB2 FBLN1 MICAL3 EPN2 PAQR9 EIF4E3 TTC7A PPP1R15A SHROOM1 BBS5 ARHGAP22 MED14
ANO7 ABCG4 AGPAT4 ZHX1 EGR3 WDR36 BBIP1 SMARCD2 FGF10 RNF135 TPSD1 ZSWIM8 ZNF639 SLC16A2 LY6G6D MROH5 LRRC4B RICTOR MIGA2 UBE3B GET4 SLC31A2 SLC6A4 PBX2 CENPV
SLCO2A1 SRGAP2B SCGN PCBD2 PHACTR3 SIGLEC14 ARL8A LRRC53 IFI27L2 KMT2D RELT ZNF697 RGS10 PCDH7 DCAF17 BAALC CTTN GSTM2 GNAI1 EN1 CUTC PRKD3 PRMT1 CROCC EXD3
CHAT IYD COL6A1 WDPCP BMP8A PAPLN TMEM233 ADM PUS7L ZNHIT6 CBX6 MLLT10 ME3 IL1R1 SERTAD2 SOCS2 PEX11G NEBL GALR1 HPCAL4 ZNF473 PAN2 GLMP SSUH2 PLBD2
MBTD1 MGAT4B FNDC3A PTPN7 TARBP1 VRK1 TMEM191B ACACB DAB2 TOM1 MAP4 KPNA6 EIF4ENIF1 PCDH15 HSPE1-MOB4 CCN3 SLC15A3 CP C1QL2 TMEM52B ISCA2 STMN3 VPS29 SSBP3 LOX
AFF2 COMMD6 RASGRP3 KCNV1 UBIAD1 ZNF217 UNC13A SYNPO ADRA1B NOTCH4 HBM EIF4EBP1 IGF2 SCRG1 HOOK2 KCTD9 SPIN1 XRCC1 INHBB JRK MISP3 LRRN1 NALF2 SPSB1 EPHB6
TDRD9 PANK1 ZNF775 PRTG SLBP TBC1D12 NLGN3 RC3H1 SELPLG KRTAP2-4 FBXL5 PCNA CBY1 CACNA1F MUS81 TIGD3 KCNIP1 BNIP3 SECISBP2 KDR STXBP3 SEC62 STK10 IFFO1 DENND4B
FAM117B ADGRE2 HEXIM1 CYB561D1 CNNM3 ATG9B ZC3H12D STK32B GLT8D2 TMEM260 ARV1 MST1R SGCB TRAF6 NEUROG2 DNAAF9 RRM2B QDPR BRSK2 HAS1 MICALL2 ADAT2 WDR64 AS3MT SLCO2B1
SLC25A6 FUT4 CRYBG3 USP53 SPTBN4 TPST2 OLA1 EPHX4 PHRF1 GALNS ABHD16A ZNRF2 RBM43 STEAP2 MGRN1 PPARGC1A SRC SBK1 IGFBP5 TFEB TMEM63B RCE1 DDX60 ELOVL1 PPIA
GPR84 GDF5 GPATCH1 CCDC12 TBC1D19 PPFIBP1 FXYD2 RAMP1 GRIPAP1 PRDX3 SEC14L2 ZFPL1 NRDC SLC26A5 TRAPPC9 BIK PIK3R2 WDR86 GLB1 TMED1 RUNX1T1 MPRIP KIF1C EHMT2 AKR1C1
METTL15 HRAS CTSK PHF8 SPHK2 ZNF581 TNFRSF10B DNAJC4 PTPN12 DOCK4 USO1 SRPX2 UBE2F SHISA8 CCDC74B TET3 TIMM17A PUS1 MAPKAPK2 ADAMTSL4 RSRC1 PECR SRSF4 AAAS FBXO10
UBE4B TMEM59 PAMR1 ADAD2 PYCR2 ESR2 MREG ORMDL3 LENG1 WNK2 PRR34 SLC9B1 LRFN2 JTB AQP11 CAMLG CRHR1 PALS1 BICC1 COPS6 ZNF354B CARD19 RETREG2 PDZD7 ROCK2
GSS COPS9 KCTD8 CUL2 BANF1 RAB42 FTL COQ8A PPM1H CASTOR3P S100A5 MSI2 ZFHX2 CSK MCM9 PHF20L1 CCN1 ZNF385C NBAS SPECC1L PPIC GFRA3 GPLD1 RAB27B SERTM1
ADAM11 EFNA1 SMG6 VANGL1 AGRN CADM1 NPNT MMP24OS CHP1 PTGS1 PRR3 TLE2 NCOA4 SYT3 TRUB2 SLIT2 ARHGAP4 GCNT1 MLLT6 ZDHHC13 MTCL3 SNRPD3 PCDH1 FXR1 DDHD2
HAUS4 S100A1 EIF3G LIN7A MUC5B TRADD BMI1 RHBDF1 C1RL ANGPT1 SERF2 PEAK3 EIF5 PEX12 AHI1 MTMR10 PIK3AP1

Transcription factor: PRDM9 (PR/SET domain 9)
